Organism: Homo sapiens
Source: Orphanet rare diseases and associated genes

Associated genes (1):
- TBXAS1 (thromboxane A synthase 1): disease-causing germline mutation(s), PMID:18264100

Disease: Ghosal hematodiaphyseal dysplasia
Ghosal hematodiaphyseal dysplasia syndrome (GHDD) is a rare disorder characterized by increased bone density (predominantly diaphyseal) and aregenerative corticosteroid-sensitive anemia.
Identifier: ORPHA:1802
Parent terms: is a Primary bone dysplasia with increased bone density
